increased trabecular bone volume
Mus musculus, Mouse Genome Informatics, Mammalian Phenotype annotations of single-gene genotypes

increase in the amount of space occupied by trabecular bone tissue in the skeleton

Identifier: MP:0010878
Synonyms: increased cancellous bone volume; increased spongy bone volume; increased spongy spongiosa volume; increased spongy substance volume; increased substantia trabecularis volume
Parent terms: is a increased bone volume; is a abnormal trabecular bone volume

Genes whose perturbation gives this phenotype (52):
- Adipoq (adiponectin, C1Q and collagen domain containing): Adipoq<tm1Ish>/Adipoq<tm1Ish> PMID:23684624
- Ager (advanced glycosylation end product-specific receptor): Ager<tm1.1Arnd>/Ager<tm1.1Arnd> PMID:16403440
- Apoe (apolipoprotein E): Apoe<tm1Unc>/Apoe<tm1Unc> PMID:15647822
- Bmp3 (bone morphogenetic protein 3): Bmp3<tm1Kml>/Bmp3<tm1Kml> PMID:11138004
- Ccr2 (C-C motif chemokine receptor 2): Ccr2<tm1Ifc>/Ccr2<tm1Ifc> PMID:19330010
- Cd47 (CD47 antigen (Rh-related antigen, integrin-associated signal transducer)): Cd47<tm1Fpl>/Cd47<tm1Fpl> PMID:19276363
- Clcn7 (chloride channel, voltage-sensitive 7): Clcn7<tm2Tjj>/Clcn7<tm2Tjj> PMID:24820037; Clcn7<tm1.1Teti>/Clcn7<+> PMID:24185277; Clcn7<tm1.1Mjec>/Clcn7<+> PMID:24185277; 3 more
- Cnmd (chondromodulin): Cnmd<tm1Ska>/Cnmd<tm1Ska> PMID:12509461
- Csf1 (colony stimulating factor 1 (macrophage)): Csf1<tm1.2Sabw>/Csf1<tm1.2Sabw> PMID:21958845
- Ctsk (cathepsin K): Ctsk<tm1Ypl>/Ctsk<tm1Ypl> PMID:17210673
- Esrra (estrogen related receptor, alpha): Esrra<tm1Vgi>/Esrra<tm1Vgi> PMID:20519122
- F2r (coagulation factor II thrombin receptor): F2r<tm1Ajc>/F2r<tm1Ajc> PMID:25460576
- Gata1 (GATA binding protein 1): Gata1<tm2Sho>/Gata1<tm2Sho> PMID:15005853
- Gsk3b (glycogen synthase kinase 3 beta): Gsk3b<tm1Jrw>/Gsk3b<+> PMID:17786208; Gsk3b<tm1.1Atak>/Gsk3b<+> PMID:24099767
- Ibsp (integrin binding sialoprotein): Ibsp<tm1Jeau>/Ibsp<tm1Jeau> PMID:18458111
- Idua (iduronidase, alpha-L): Idua<em1Btlr>/Idua<m1Btlr> PMID:33905568
- Jdp2 (Jun dimerization protein 2): Jdp2<tm1Aki>/Jdp2<tm1Aki> PMID:23200825
- Lgals3 (lectin, galactose binding, soluble 3): Lgals3<em1Vari>/Lgals3<em1Vari> PMID:36062328
- Lrp4 (low density lipoprotein receptor-related protein 4): Lrp4<tm1.1Pg>/Lrp4<tm1.1Pg> PMID:28477420
- Lrrk1 (leucine-rich repeat kinase 1): Lrrk1<tm1.1Smo>/Lrrk1<tm1.1Smo> PMID:23526378
- Mepe (matrix extracellular phosphoglycoprotein with ASARM motif (bone)): Mepe<tm1Tbrw>/Mepe<tm1Tbrw> PMID:12421822
- Mir188 (microRNA 188): Mir188<em1Xhl>/Mir188<em1Xhl> PMID:25751060
- Mir338 (microRNA 338): Mir338<em1Zchn>/Mir338<em1Zchn> PMID:31281513
- Nbr1 (NBR1, autophagy cargo receptor): Nbr1<tm1Whca>/Nbr1<tm1Whca> PMID:20616007
- Ncor2 (nuclear receptor co-repressor 2): Ncor2<tm1Rev>/Ncor2<tm1Rev> PMID:24191050
- Nfe2 (nuclear factor, erythroid derived 2): Nfe2<tm1Sho>/Nfe2<tm1Sho> PMID:15005853
- Nos1 (nitric oxide synthase 1, neuronal): Nos1<tm1Plh>/Nos1<tm1Plh> PMID:15297441
- Pcdh7 (protocadherin 7): Pcdh7<em1Ywc>/Pcdh7<em1Ywc> PMID:32635982
- Phex (phosphate regulating endopeptidase homolog, X-linked): Phex<Pug>/Y PMID:17710565
- Plcg2 (phospholipase C, gamma 2): Plcg2<tm1Jni>/Plcg2<tm1Jni> PMID:17053833
- Plekhm1 (pleckstrin homology and RUN domain containing M1): Plekhm1<tm1.2Hzhao>/Plekhm1<tm1.2Hzhao> PMID:27777970
- Ptpn2 (protein tyrosine phosphatase, non-receptor type 2): Ptpn2<tm1Mtr>/Ptpn2<tm1Mtr> PMID:22590589
- Ptpre (protein tyrosine phosphatase receptor type E): Ptpre<tm1Ael>/Ptpre<tm1Ael> PMID:14528021
- Pyy (peptide YY): Pyy<tm1(cre)Hhzg>/Pyy<tm1(cre)Hhzg> PMID:22792209
- Rin3 (Ras and Rab interactor 3): Rin3<tm1.1(KOMP)Vlcg>/Rin3<tm1.1(KOMP)Vlcg> PMID:33725152
- Selenow (selenoprotein W): Selenow<em#Hwl>/Selenow<em#Hwl> PMID:33859201
- Sfrp4 (secreted frizzled-related protein 4): Sfrp4<tm1.1Lex>/Sfrp4<tm1.1Lex> PMID:27355534; Sfrp4<tm1.1Blan>/Sfrp4<tm1.1Blan> PMID:27355534; Sfrp4<tm1.1Lex>/Sfrp4<+> PMID:27355534; 1 more
- Sh3bp2 (SH3-domain binding protein 2): Sh3bp2<tm1c(KOMP)Wtsi>/Sh3bp2<tm1c(KOMP)Wtsi> PMID:28287403
- Siglec15 (sialic acid binding Ig-like lectin 15): Siglec15<tm1Yohi>/Siglec15<tm1Yohi> PMID:23238125
- Socs2 (suppressor of cytokine signaling 2): Socs2<tm1Vem>/Socs2<tm1Vem> PMID:18803233
- Sost (sclerostin): Sost<tm1Paz>/Sost<tm1Paz> PMID:18269310; Sost<tm1(KOMP)Vlcg>/Sost<tm1(KOMP)Vlcg> PMID:22886088
- Sostdc1 (sclerostin domain containing 1): Sostdc1<tm1Snd>/Sostdc1<tm1Snd> PMID:24789067
- Spon1 (spondin 1, (f-spondin) extracellular matrix protein): Spon1<tm1Gdpa>/Spon1<tm1Gdpa> PMID:24875054
- Stat1 (signal transducer and activator of transcription 1): Stat1<tm1Rds>/Stat1<tm1Rds> PMID:12923053
- Thra (thyroid hormone receptor alpha): Thra<tm1Syc>/Thra<+> PMID:24914936
- Tmem64 (transmembrane protein 64): Tmem64<Gt(SYA242)Byg>/Tmem64<Gt(SYA242)Byg> PMID:23395171
- Tnfrsf11a (tumor necrosis factor receptor superfamily, member 11a, NFKB activator): Tnfrsf11a<tm1.1Sral>/Tnfrsf11a<tm1.1Sral> PMID:33724536; Tnfrsf11a<tm1.1Sral>/Tnfrsf11a<+> PMID:33724536
- Tnfsf11 (tumor necrosis factor (ligand) superfamily, member 11): Tnfsf11<tm1(TNFSF11)Kost>/Tnfsf11<tm1(TNFSF11)Kost> PMID:19016581
- Tyrobp (TYRO protein tyrosine kinase binding protein): Tyrobp<tm1.1Viv>/Tyrobp<tm1.1Viv> PMID:15632019
- Vdr (vitamin D (1,25-dihydroxyvitamin D3) receptor): Vdr<tm2.1Ska>/Vdr<+> PMID:23389957; Vdr<tm1Mbd>/Vdr<+> PMID:23389957
- Xylt1 (xylosyltransferase 1): Xylt1<npo>/Xylt1<npo> PMID:24161523
- Zfp467 (zinc finger protein 467): Zfp467<tm1.1(KOMP)Vlcg>/Zfp467<tm1.1(KOMP)Vlcg> PMID:33359894
